PMC2518078__F1
Homo sapiens, Harmonizome dataset PFOCR Pathway Figure Associations 2023

Cotargeting survival signaling pathways in cancer (Pathway Figure Optical Character Recognition, )

Study: PMC2518078
Link: https://pfocr.wikipathways.org/figures/PMC2518078__F1.html
Set type: pathway

Genes (8):
- BAD (BCL2 associated agonist of cell death)
- EIF4E (eukaryotic translation initiation factor 4E)
- GRB2 (growth factor receptor bound protein 2)
- PDK1 (pyruvate dehydrogenase kinase 1)
- PTEN (phosphatase and tensin homolog)
- RHEB (Ras homolog, mTORC1 binding)
- TSC1 (TSC complex subunit 1)
- TSC2 (TSC complex subunit 2)
